Organism: Aspergillus nidulans FGSC A4
Source: Gene Ontology annotations
Aspect: molecular function
Evidence codes: EXP inferred from experiment; IEA electronic annotation

Genes annotated directly (1):
- cysA: enables, EXP PMID:28581482; IEA

GO term: L-serine O-succinyltransferase activity
Catalysis of the reaction: L-serine + succinyl-CoA = CoA + O-succinyl-L-serine.
Identifier: GO:0160210
Parent terms: is a O-succinyltransferase activity
